Gene set: Cardiac Conduction Defect
Species: Homo sapiens
Database: Harmonizome dataset DisGeNET Gene-Disease Associations
Link: https://www.disgenet.org/browser/0/1/0/C2748542
Set type: disease
Association: gene-disease associations curated from genetic association studies
Measurement: genetic association by data aggregation from genome-wide association and other genetic association studies

Genes (13):
SCN2B, CACNA2D1, KCNJ8, HCN4, SCN1B, KCND3, CACNB2, SCN5A, GPD1L, PKP2, SCN3B, LMNA, SCN10A
